Organism: Bos taurus
Source: Gene Ontology annotations
Aspect: biological process
Evidence codes: IBA biological aspect of ancestor; IEA electronic annotation; ISS sequence or structural similarity

Genes annotated directly (6):
- ASAP1 (ArfGAP with SH3 domain, ankyrin repeat and PH domain 1): involved in, IEA; ISS
- ATP6V1D (ATPase H+ transporting V1 subunit D): involved in, IEA; ISS
- BBS4 (Bardet-Biedl syndrome 4): involved in, IEA; IBA
- DNAAF11 (dynein axonemal assembly factor 11): acts upstream of or within, ISS | involved in, IEA
- EHD1 (EH domain containing 1): involved in, IEA; ISS
- FAM149B1 (family with sequence similarity 149 member B1): involved in, IEA; ISS; IBA

Genes annotated directly: involved in, IEA (9):
IFT140 IFT122 CEP78 BBS9 WDR35 BBS1 IFT56 RAB11FIP3 TTC21B

Genes annotated directly: involved in, IBA (6):
- TULP3 (TUB like protein 3)
- TUB (TUB bipartite transcription factor)
- IFT20 (intraflagellar transport 20)
- ARL6 (ADP ribosylation factor like GTPase 6)
- TULP1 (TUB like protein 1)
- TULP2 (TUB like protein 2)

Genes annotated directly: involved in, ISS (5):
- MICALL1 (MICAL like 1)
- RAB11A (RAB11A, member RAS oncogene family)
- RAB8A (RAB8A, member RAS oncogene family)
- ROPN1 (rhophilin associated tail protein 1)
- SNX10 (sorting nexin 10)

Further genes annotated to more specific terms (18):
ARRB1, BBIP1, TRIP11, EFCAB7, ARL3, ODAD4, TCTN1, ARRB2, ARL13A, DNAH11, CFAP58, RABEP1, CC2D2A, MAPK15, TMEM107, GGA1, PCARE, BLOC1S6

GO term: protein localization to cilium
A process in which a protein is transported to, or maintained in, a location within a cilium.
Identifier: GO:0061512
Parent terms: is a protein localization to organelle
Child terms with annotated genes: protein localization to non-motile cilium (10); protein localization to motile cilium (5); protein localization to ciliary membrane (8); protein localization to ciliary transition zone (4)
